# normal microfilament motor activity

Organism: Schizosaccharomyces pombe
Source: PomBase single-locus phenotype annotations

A molecular function phenotype in which the observed rate or other property of a microfilament motor activity is normal (i.e. indistinguishable from wild type).

Genes whose perturbation gives this phenotype (2):
- cdc4 (myosin II light chain cdc4): cdc4-8 (amino_acid_mutation, Not assayed or wild type, Enzyme assay data) PMID:15504913; cdc4-31 (amino_acid_mutation, Not assayed or wild type, Enzyme assay data) PMID:15504913; cdc4-A2 (unknown, Not assayed or wild type, Enzyme assay data) PMID:15504913
- myo2 (myosin II heavy chain myo2): myo2deltaIQ1 (partial_amino_acid_deletion, Not assayed or wild type, Enzyme assay data) PMID:15504913

Identifier: FYPO:0008207
Parent terms: is a normal molecular function
